renal tubular secretion
Mus musculus, Gene Ontology annotations

The elimination of substances from peritubular capillaries (or surrounding hemolymph in invertebrates) into the renal tubules to be incorporated subsequently into the urine. Substances that are secreted include organic anions, ammonia, potassium and drugs.

Identifier: GO:0097254
Parent terms: is a renal system process; is a excretion
Child terms with annotated genes: renal sodium excretion (5); renal potassium excretion (3); renal phosphate excretion (3); renal urate salt excretion (3)
Aspect: biological process
Evidence codes: IEA electronic annotation; IMP mutant phenotype; ISO sequence orthology

Genes annotated directly (4):
- Atp6v0a4 (ATPase, H+ transporting, lysosomal V0 subunit A4): involved in, IEA; ISO
- Atp6v1b1 (ATPase, H+ transporting, lysosomal V1 subunit B1): involved in, IEA; ISO
- Cyp2j5 (cytochrome P450, family 2, subfamily j, polypeptide 5): acts upstream of or within, IMP PMID:18716027
- Slc22a6 (solute carrier family 22 (organic anion transporter), member 6): involved in, IMP (occurs in proximal tubule) PMID:22169006; IEA; ISO

Further genes annotated to more specific terms (12):
- Abcg2 (ATP binding cassette subfamily G member 2 (Junior blood group))
- Abcg3 (ATP binding cassette subfamily G member 3)
- Cln3 (CLN3 lysosomal/endosomal transmembrane protein, battenin)
- Comt (catechol-O-methyltransferase)
- Ednrb (endothelin receptor type B)
- Gnas (GNAS complex locus)
- Mllt6 (myeloid/lymphoid or mixed-lineage leukemia; translocated to, 6)
- Nr3c2 (nuclear receptor subfamily 3, group C, member 2)
- Pth (parathyroid hormone)
- Pth1r (parathyroid hormone 1 receptor)
- Slc5a2 (solute carrier family 5 (sodium/glucose cotransporter), member 2)
- Umod (uromodulin)
